chemical compound accumulation: absent (trehalose)
Candida albicans SC5314, Candida Genome Database phenotype annotations

Parent terms: is a chemical compound accumulation: absent

Genes whose perturbation gives this phenotype (1):
- TPS1 (alpha,alpha-trehalose-phosphate synthase (UDP-forming) TPS1): null, homozygous diploid, classical genetics PMID:9683476; null, homozygous diploid, classical genetics, defect in trehalose accumulation in response to oxidative, osmotic, or heat stress PMID:10577485
